Eonycteris spelaea: curated Gene Ontology annotations
Source: UniProt-GOA
Evidence codes: ISS sequence or structural similarity

extracellular region (cellular component, GO:0005576)
- APOC1 (Apolipoprotein C-I): located in, ISS

mitochondrial inner membrane (cellular component, GO:0005743)
- MT-CYB (Cytochrome b): located in, ISS
